OXSR1 (oxidative stress responsive kinase 1)
Homo sapiens, KEA3, PhosphoSitePlus 2021 library

Content: substrates from PhosphoSitePlus

Substrates (3):
SLC12A3, SLC12A2, SLC12A1
